Mon1-Ccz1 complex
Xenopus laevis, Gene Ontology annotations

A protein complex that functions as a guanine nucleotide exchange factor (GEF) and converts Rab-GDP to Rab-GTP. In S. cerevisiae, this complex consists of at least Mon1 and Ccz1, and serves as a GEF for the Rab Ypt7p.

Identifier: GO:0035658
Parent terms: is a guanyl-nucleotide exchange factor complex; part of late endosome
Aspect: cellular component
Evidence codes: IEA electronic annotation

Genes annotated directly (2):
- ccz1b.L (CCZ1 homolog B, vacuolar protein trafficking and biogenesis associated L homeolog): part of, IEA
- rmc1.L (regulator of MON1-CCZ1 L homeolog): part of, IEA
